immunodeficiency 73a with defective neutrophil chemotaxis and leukocytosis
Rattus norvegicus, Rat Genome Database disease ontology annotations

A combined immunodeficiency characterized by onset of recurrent infections in early infancy, leukocytosis, neutrophilia, decreased TCR excision circles, decreased neutrophil chemotaxis, and T-cell abnormalities that has material basis in heterozygous loss of function mutation in the RAC2 gene on chromosome 22q13.1.

Identifier: DOID:0112064
Synonyms: IMD73A; neutrophil immunodeficiency syndrome
Parent terms: is a autosomal dominant disease; is a combined immunodeficiency
Evidence codes: ISO sequence orthology

Genes annotated directly (1):
- Rac2 (Rac family small GTPase 2): ISO from CTD; ISO from OMIM; ISO from ClinVar PMID:10758162
